Organism: Xenopus laevis
Source: Alliance of Genome Resources disease annotations
Evidence codes: IEA electronic annotation

Associated genes (27):
- c2.L (complement C2 L homeolog): implicated via orthology, IEA based on C2 (Hsa)
- cfb.L (complement factor B L homeolog): implicated via orthology, IEA based on CFB (Hsa)
- cfb.S (complement factor B S homeolog): implicated via orthology, IEA based on CFB (Hsa)
- cfh.L (complement factor H L homeolog): implicated via orthology, IEA based on CFH (Hsa)
- cfh.S (complement factor H S homeolog): implicated via orthology, IEA based on CFH (Hsa)
- crp.2.L (C-reactive protein, pentraxin-related, gene 2 L homeolog): marker via orthology, IEA based on CRP (Hsa)
- crp.2.S (C-reactive protein, pentraxin-related, gene 2 S homeolog): marker via orthology, IEA based on CRP (Hsa)
- crp.4.L (C-reactive protein, pentraxin-related, gene 4 L homeolog): marker via orthology, IEA based on CRP (Hsa)
- crp.L (C-reactive protein, pentraxin-related L homeolog): marker via orthology, IEA based on CRP (Hsa)
- flt1.L (fms-related tyrosine kinase 1 L homeolog): implicated via orthology, IEA based on FLT1 (Hsa)
- flt1.S (fms-related tyrosine kinase 1 S homeolog): implicated via orthology, IEA based on FLT1 (Hsa)
- htra1.L (htra serine peptidase 1 L homeolog): implicated via orthology, IEA based on HTRA1 (Hsa)
- htra1.S (htra serine peptidase 1 S homeolog): implicated via orthology, IEA based on HTRA1 (Hsa)
- il10.L (interleukin 10 L homeolog): implicated via orthology, IEA based on IL10 (Hsa)
- il10.S (interleukin 10 S homeolog): implicated via orthology, IEA based on IL10 (Hsa)
- kdr.L (kinase insert domain receptor L homeolog): implicated via orthology, IEA based on KDR (Hsa)
- kdr.S (kinase insert domain receptor S homeolog): implicated via orthology, IEA based on KDR (Hsa)
- mmp13.S (matrix metallopeptidase 13 S homeolog): marker via orthology, IEA based on MMP13 (Hsa)
- mmp2.S (matrix metallopeptidase 2 S homeolog): marker via orthology, IEA based on MMP2 (Hsa)
- mmp9.2.L (matrix metallopeptidase 9 gene 2 L homeolog): marker via orthology, IEA based on MMP9 (Hsa)
- mmp9.2.S (matrix metallopeptidase 9 gene 2 S homeolog): marker via orthology, IEA based on MMP9 (Hsa)
- mmp9.S (matrix metallopeptidase 9 gene 1 S homeolog): marker via orthology, IEA based on MMP9 (Hsa)
- serpine1.L (serpin peptidase inhibitor, clade E (nexin, plasminogen activator inhibitor type 1), member 1 L homeolog): implicated via orthology, IEA based on SERPINE1 (Hsa)
- serpine1.S (serpin peptidase inhibitor, clade E (nexin, plasminogen activator inhibitor type 1), member 1 S homeolog): implicated via orthology, IEA based on SERPINE1 (Hsa)
- serpinf1.L (serpin peptidase inhibitor, clade F (alpha-2 antiplasmin, pigment epithelium derived factor), member 1 L homeolog): implicated via orthology, IEA based on SERPINF1 (Hsa)
- vegfa.L (vascular endothelial growth factor A L homeolog): implicated via orthology, IEA based on VEGFA (Hsa)
- vegfa.S (vascular endothelial growth factor A S homeolog): implicated via orthology, IEA based on VEGFA (Hsa)

Further genes annotated to more specific terms (21):
- tubgcp6.L (tubulin gamma complex component 6 L homeolog)
- col2a1.S (collagen, type II, alpha 1 S homeolog)
- tubgcp4.L (tubulin gamma complex component 4 L homeolog)
- oat.L (ornithine aminotransferase L homeolog)
- il6.S (interleukin 6 S homeolog)
- oat.S (ornithine aminotransferase S homeolog)
- chm.L (choroideremia (Rab escort protein 1) L homeolog)
- cxcl8a.L (C-X-C motif chemokine ligand 8a gene 1 L homeolog)
- best1.S (bestrophin 1 S homeolog)
- col2a1.L (collagen, type II, alpha 1 L homeolog)
- cxcl8a.S (C-X-C motif chemokine ligand 8a gene 1 S homeolog)
- tubgcp4.S (tubulin gamma complex component 4 S homeolog)
- chm.S (choroideremia (Rab escort protein 1) S homeolog)
- gucy2d.S (guanylate cyclase 2D, membrane (retina-specific) S homeolog)
- plk4.L (polo like kinase 4 L homeolog)
- plk4.S (polo like kinase 4 S homeolog)
- prph2.S (peripherin 2 (retinal degeneration, slow) S homeolog)
- prph2.L (peripherin 2 (retinal degeneration, slow) L homeolog)
- best1.L (bestrophin 1 L homeolog)
- il6.L (interleukin 6 L homeolog)
- gucy2d.L (guanylate cyclase 2D, membrane (retina-specific) L homeolog)

Disease: choroid disease
An uveal disease that is located in the choroid.
Identifier: DOID:1417
Synonyms: choroidal disease; choroid diseases
Parent terms: is a uveal disease
Child terms with annotated genes: autosomal dominant vitreoretinochoroidopathy (2); choroiditis (12); gyrate atrophy (2); Microcephaly and Chorioretinopathy (5); choroidal sclerosis (4); Choroideremia (2)
